# caffeic acid

Organism: Homo sapiens
Source: DSigDB
Evidence: text mining of abstracts

Genes named with it (38):
- ABCA1 (ATP binding cassette subfamily A member 1): PMID 20075335, 21056074, 21047770, 20574921, 22524841, 22555804
- ACHE (acetylcholinesterase (Yt blood group)): PMID 22982740, 22981331, 23746477, 23184188, 23768097, 21067438
- ALOX5 (arachidonate 5-lipoxygenase): PMID 21191759, 23557402, 22878042, 20459794, 22347509, 22347509
- ATP8A2 (ATPase phospholipid transporting 8A2): PMID 23454297, 23523885, 21173152, 21958212, 24663087, 23315745
- AURKB (aurora kinase B): PMID 23523885, 23523885, 22227267, 21940847, 21047770, 20574921
- BBS9 (Bardet-Biedl syndrome 9): PMID 22608441, 21847980, 20862961, 24422393, 22679839, 21761731
- BCL2 (BCL2 apoptosis regulator): PMID 23229564, 21199742, 22754361, 24289642, 24289642, 23430344
- CASP3 (caspase 3): PMID 23229564, 21199742, 20544499, 20811693, 24176346, 24335836
- CBL (Cbl proto-oncogene): PMID 24138287, 20064576, 24582681, 23603006, 21870829
- CYCS (cytochrome c, somatic): PMID 21199742, 24176346, 23430344, 20815787, 24088646
- CYGB (cytoglobin): PMID 23380082, 22475509, 19921248, 23474968, 22729547
- GINS1 (GINS complex subunit 1): PMID 20064576, 24027117, 24156384, 24156384, 21870829
- GPX1 (glutathione peroxidase 1): PMID 23406358, 22360712, 23306788, 22992185, 23827667, 21966107
- ICAM1 (intercellular adhesion molecule 1): PMID 20153559, 23627472, 22356100, 22751795, 22751795
- IL6 (interleukin 6): PMID 20332458, 24014305, 20731557, 24612802, 24583856, 24583856
- INS (insulin): PMID 20444318, 20064576, 22227267, 24126061, 23829275, 21855597
- IRF6 (interferon regulatory factor 6): PMID 21461235, 23888332, 20459798, 22524841, 20637839, 24360823
- ISYNA1 (inositol-3-phosphate synthase 1): PMID 22821656, 24066081, 23227095, 22131195, 23801310, 23506988
- LCN1 (lipocalin 1): PMID 24645498, 24250543, 20211681, 21837249, 20890103, 24330447
- LDHA (lactate dehydrogenase A): PMID 21702896, 20553182, 22291761, 19732755, 21472895, 21966107
- MMP1 (matrix metallopeptidase 1): PMID 23375794, 21191759, 21191759, 22360712, 21056074
- MMP9 (matrix metallopeptidase 9): PMID 23375794, 21142123, 21047770, 21047770, 23560439
- MPO (myeloperoxidase): PMID 23799234, 21645514, 24650139, 21918060, 24831783, 23827667
- MTOR (mechanistic target of rapamycin kinase): PMID 20230870, 24250543, 23194511, 22408451, 24960186, 22634843
- OPTN (optineurin): PMID 21173152, 21796075, 20731557, 20921383, 23280431, 22356100
- PHETA1 (PH domain containing endocytic trafficking adaptor 1): PMID 23665696, 20797894, 20018263, 24056082, 24535986, 24122547
- POLD4 (DNA polymerase delta 4, accessory subunit): PMID 23516577, 24335836, 21056074, 21047770, 22524841, 22555804
- PTGS1 (prostaglandin-endoperoxide synthase 1): PMID 21106277, 21106277, 21728147, 21728147, 24088646, 24088646
- REXO1L1P (REXO1 like 1, pseudogene): PMID 23827667, 20589861, 20045540, 21554000, 21640567, 21647614
- RNASEH2A (ribonuclease H2 subunit A): PMID 21317303, 23770030, 24066081, 21047770, 21047770, 21047770
- ROS1 (ROS proto-oncogene 1, receptor tyrosine kinase): PMID 22792417, 22649289, 21116690, 22036979, 24176346, 22524841
- SHCBP1 (SHC binding and spindle associated 1): PMID 22715716, 20576504, 23160900, 22741454, 24023778, 21104014
- SLC7A1 (solute carrier family 7 member 1): PMID 20886251, 20576504, 20602174, 22370948, 23406358, 22360712
- SOD1 (superoxide dismutase 1): PMID 24140596, 21681484, 20576504, 24532464, 22082063
- TAOK1 (TAO kinase 1): PMID 24612802, 22754361, 24145059, 20130413, 24360823, 22751795
- TNF (tumor necrosis factor): PMID 22778782, 22036979, 24831783, 24612802, 21473700, 20153559
- TYR (tyrosinase): PMID 21840713, 21414442, 21715233, 22490412, 22370948, 20205191
- XDH (xanthine dehydrogenase): PMID 24503177, 23330610, 21144719, 21647614, 23961169, 21420478
